# cholesterol O-acyltransferase activity

Organism: Gallus gallus
Source: Gene Ontology annotations
Aspect: molecular function
Evidence codes: IEA electronic annotation

Catalysis of the reaction: acyl-CoA + cholesterol = a cholesterol ester + CoA.

Genes annotated directly (1):
- ACAT1 (acetyl-CoA acetyltransferase 1): enables, IEA

Identifier: GO:0034736
Synonyms: acylcoenzyme A:cholesterol O-acyltransferase activity
Parent terms: is a sterol O-acyltransferase activity
